# Lgalsl

Organism: Mus musculus
Source: miEAA, NPInter mature

microRNAs (3):
mmu-miR-141-3p, mmu-miR-200a-3p, mmu-miR-9-3p
